Structure: lamina propria of bladder trigone
Species: Mus musculus
Database: Alliance of Genome Resources curated wild-type expression
Identifier: EMAPA:30109
Parent terms: part of lamina propria of bladder; part of bladder trigone
Aspect: anatomical structure

Genes expressed here (9):
- Ldb3 (LIM domain binding 3): (TS23, RNA in situ)
- Dcun1d3 (defective in cullin neddylation 1 domain containing 3): (TS23, RNA in situ)
- Pknox1 (Pbx/knotted 1 homeobox): (TS23, RNA in situ)
- Trim8 (tripartite motif-containing 8): (TS23, RNA in situ)
- Axin2 (axin 2): (TS22, RNA in situ)
- Kdm1a (lysine (K)-specific demethylase 1A): (TS22, RNA in situ)
- Cops3 (COP9 signalosome subunit 3): (TS23, RNA in situ)
- Dnmt1 (DNA methyltransferase 1): (TS22, RNA in situ); (TS23, RNA in situ)
- Lims2 (LIM and senescent cell antigen like domains 2): (TS23, RNA in situ)
